Organism: Homo sapiens
Source: Harmonizome dataset CCLE Cell Line Gene CNV Profiles (part 2 of 2)
Set type: cell line
Association: gene-cell line associations by copy number variation of gene across cell lines
Measurement: copy number variation by microarray

High copy number, continued:
MIR4456, EXOC3-AS1, EXOC3

Low copy number (1835):
HLA-DQB2, PVALEF, USP35, ACAD10, BRAP, LOC400794, ASB13, LRRC52, LINC01093, SLED1, MIR3945, LOC731424, APOBEC3A_B, PRAMEF11, PCDHGC3, PCDHGC4, PCDHGC5, PCDHGA8, PCDHGA2, PCDHGA3, PCDHGA1, PCDHGA6, PCDHGA7, PCDHGA4, PCDHGA5,
PCDHGB2, PCDHGB1, PCDHGB7, PCDHGB6, PCDHGB5, PCDHGB4, PCDHGA11, PCDHGA12, PCDHGB3, PCDHGA10, PCDHGA9, SEC22B, NOMO3, ASCL5, ZBED6, FMOD, SNRPE, CYB5R1, UBE2T, KDM5B, PTPRVP, PCAT6, MGAT4EP, OPTC, ADORA1,
ZC3H11A, PTPN7, ADIPOR1, RABIF, TMEM183A, BTG2, BTG2-DT, GPR37L1, KLHL12, LGR6, CHIT1, CHI3L1, PRELP, SNORA77, LAX1, LINC00260, ARL8A, PEX11B, RBM8A, GNRHR2, GPHRB, GJA8, HJV, ITGA10, PDIA3P1,
PRKAB2, TXNIP, CHD1L, POLR3GL, ANKRD34A, LIX1L, HYDIN2, NUDT17, PIAS3, POLR3C, MIR5087, IGFN1, TMEM9, MIR5191, PKP1, LAD1, PHLDA3, RPS10P7, UBE2U, EPHX1, CAPN13, ZNF281, DDX59, INAVA, GPR25,
LOC649330, HNRNPCL1, MIR214, DNM3OS, MIR3120, VAMP4, MIR199A2, MYOC, METTL13, PIGC, LINC00628, PIK3C2B, KIF21B, CACNA1S, SOX13, LINC00303, LOC148709, KISS1, GOLT1A, ETNK2, REN, MYOG, ATP2B4, PPP1R12B, CD160,
GPHRA, MIR4735, ACP6, FMO5, RNF115, ANKRD35, TNNI1, H3C13, SHISA4, TIMM17A, RNPEP, ELF3, TOP1P1, FMO2, FMO6P, MIR1295A, MIR1295B, FMO3, GORAB, PRRX1, PTX4, TMEM81, RBBP5, LOC284581, SLC45A3,
RAB29, TMCC2, SLC41A1, NUCKS1, ELK4, LEMD1-AS1, SLC60A1, CDK18, LOC284578, NUAK2, LMX1B, TNNT2, FMO9P, MIR135B, ACSL1, CCNQP1, OTUD7B, MTMR11, SF3B4, SV2A, BOLA1, H2BC21, H2AC21, H2AC20, PRPF3,
MCL1, CTSS, ECM1, ENSA, ADAMTSL4, FALEC, MIR4257, CTSK, GOLPH3L, TARS2, PLEKHO1, CERS2, KIF14, CAMSAP2, MDM4, PRAMEF2, TNFSF4, TNFSF18, MIR1231, PRDX6, FASLG, SUCO, IPO9, C1orf105, LOC730159,
ANKRD45, SELE, SNORD47, SNORD44, SNORD81, SNORD80, ZBTB37, GAS5, SNORD77, SNORD74, SNORD75, SNORD78, SNORD79, SNORD76, GAS5-AS1, METTL18, KLHL20, FMO4, MIR557, FIRRM, H2BC20P, SCYL3, PDZK1, DSTYK, R3HDM1,
LOC728989, NBPF14, PRRC2C, CNTN2, SLC26A9, PM20D1, SETDB1, KLHDC8A, FMO1, LOC440700, MIR3658, FAM78B, MIR921, LEMD1, HORMAD1, CIART, ANP32E, CA14, C1orf54, APH1A, RPRD2, LINC00862, MAEL, POGK, ILDR2,
TADA1, SNORD1A, SNORD1B, SNORD1C, SNHG16, RHBDF2, RC3H1, CFH, CREG1, CENPL, SELL, MPC2, TIPRL, ANKRD36BP1, SFT2D2, LOC100505918, XCL2, XCL1, MYBPH, ADCY10, GJA5, BCL9, KCNT2, LMOD1, RBM33,
CFHR2, LINC01142, RUMY1, NTMT2, MIR3119-1, MIR3119-2, ENPP6, TELO2, TMCO1, GRAP, B3GALT2, VPS45, NR5A2, GPA33, PRCD, CYGB, AVPR1B, LRRN2, STYXL2, SERPINC1, RCSD1, ZBTB41, ASPM, SLC9C2, DARS2,
SLC19A2, CCDC181, BLZF1, NAV1, PPFIA4, TBX19, DPT, MRPS21, LINC01133, OR10J3, DUSP23, CFAP45, OR10J1, CRP, VSIG8, CADM3-AS1, ACKR1, CADM3, KCNJ10, PIGM, ATP1A2, DCAF8, SUMO1P3, PEA15, NHLH1,
CASQ1, NCSTN, SLAMF7, ARHGAP44, LY9, SDHC, CFAP126, MPZ, MIR181B1, MIR181A1, LOC100505795, LHX9, C1orf53, BRCA1, GPR52, LOC150776, MRPS14, IL24, FCAMR, FCMR, PIGR, CD247, PEX19, POU2F1, B3GALT5-AS1,
F13B, F5, RGS4, RGS5, SH3BGR, GPR161, LINC00626, ATP1B1, HSD17B7, OR10J5, APCS, MIR556, C1orf226, SPATA46, UHMK1, MIR4654, BCAR1, TAGLN2, FCRL6, IGSF9, GET1, IGSF8, KCNJ9, SLAMF6, CD84,
COPA, KIAA0040, FCRLA, FCRLB, DUSP12, OR14I1, RPL31P11, LOC100506023, NIT1, KLHDC9, B4GALT3, PFDN2, UFC1, ARHGAP30, USF1, NECTIN4, DEDD, USP21, PPOX, TSTD1, FCER1G, TOMM40L, MIR5187, APOA2, ADAMTS4,
NDUFS2, NR1I3, PCP4L1, SRGAP2, PTPRC, ATP6V1G3, LMX1A, PPIAL4E, SEC16B, ITLN1, ITLN2, HELT, TNN, LYPD8, B3GALT5, IGSF5, DYRK3, RASSF5, IL10, PFKFB2, YOD1, CD55, C4BPA, C4BPB, C1orf116,
NUF2, LCA5L, RET, SCARNA3, IKBKE, CCDC190, SV2C, SH2D1B, OLFML2B, TAFA1, FCER1A, SNHG28, SLAMF8, LINC00624, SLAMF1, CACYBP, F11R, LOC730102, MIR488, ALDH9A1, RHEX, IL20, ALKBH7, CLPP, PSPN,
ACSBG2, MPZL1, CRB1, ACER1, CFHR5, MLLT1, UAP1, VANGL2, ATF6, DCAF6, PGBD2, SLAMF9, MGST3, GTF2F1, MIR3940, KHSRP, SH2D3A, GPR108, TRIP10, GSTT4, SYT2, MAPKAPK2, IL19, CLIC6, CR2,
VN1R5, ZNF669, LINC02897, NDUFA11, NRTN, MIR3916, VMAC, CAPS, PRR22, CATSPERD, MICOS13, DNM3, RPL36, HSD11B1L, LONP1, SELP, PPP1R15B, ZNF692, ZNF672, ZNF496, OR2C3, GCSAML-AS1, OR2W5, OR2B11, AGAP1,
MIR3124, ZNRF4, SAFB2, MIR4747, UHRF1, RXRG, NEK7, LRG1, PLIN4, TMIGD2, SHD, FSD1, MPND, STAP2, MIR205HG, MIR205, TRAF3IP3, C1orf74, HSD11B1, G0S2, IRF6, HSPA6, CSRP1, CD34, FCGR2A,
KIFAP3, TNFSF14, NFASC, TUBB4A, DENND1C, CRB3, SLC25A23, SLC25A41, C3, VAV1, NLRP3, DPP9, DPP9-AS1, SLC30A8, LINC00160, TIPE1, MYDGF, PAPPA2, BRINP2, LOC100128568, RANBP3, ZNF695, RFX2, DUS3L, ZNF670,
ZNF124, PTPRS, EBI3, STUM, ABCB10, RNF187, DUSP5P1, NUP133, ACTA1, ACBD3, LIN9, MIXL1, LEFTY1, PYCR2, SDE2, LEFTY2, DENND1B, OR2AK2, OR2W3, OR2L8, OR2T8, OR2M1P, OR2G3, OR13G1, GCSAML,
OR2G2, ANKRD24, SIRT6, CREB3L3, OR6F1, PLIN3, TICAM1, FBXO28, ZNF408, DEGS1, TINCR, SEMA6B, SH3GL1, MIR7-3, MIR7-3HG, MIR4746, LINC00467, NEK2, ARNT, MIR4260, BATF3, PIGP, MIR29C, MIR29B2, LOC148696,
OR2M5, CD70, TNFSF9, MIR555, RUSC1-AS1, RUSC1, CLK2, ENTREP3, SCAMP3, FDPS, DSCR9, OR2T29, LMTK1, RCOR3, SERTAD4-AS1, SERTAD4, ZNF670-ZNF695, SPHAR, RAB4A, CCSAP, TAF5L, URB2, YJU2, UTP25, JMJD4,
ZNF847P, LOC100130093, WNT9A, SNAP47, MIR5008, ITPKB, GJC2, PRSS38, IBA57, PSEN2, GUK1, C1orf35, MIR3620, MRPL55, WNT3A, ARF1, H3-3A, TRIM17, H2BC26, H2AC25, H3-4, MIR4666A, PGBD5, OR14A16, OR2L1P,
OR2L2, OR11L1, OR2L5, OR1C1, HNRNPU, ASTN1, CBR1, SETD4, ARRDC5, CHAF1B, MORC3, CBR3, MIR4742, WDR26, CNIH4, LBR, GBA1, F2, ARHGAP1, CAPN8, MIR320B2, SH3BP5L, CCDC185, POU5F1P4, NENF,
PACC1, SNORA16B, PPP2R5A, MIR3122, DTL, RD3, CHAF1A, TRAF5, SLC30A1, PLIN5, MROH9, PKLR, HCN3, PBX1, GARIN4, ATF3, C1orf198, CAPN9, RBM34, ZBTB18, MIR4753, LINC01132, ASH1L-AS1, DDR2, VPS26C,
TTC3, FUT6, GNPAT, LOC149373, EXOC8, SNRPD2P2, SPRTN, ADSS2, NBPF15, OR2G6, SRP9, COQ8A, GNRHR, UBA6-DT, UBA6, OR2L3, TRIM58, NOS1AP, FLVCR1-DT, TATDN3, MIR4677, FLVCR1, ANGEL2, VASH2, COA6,
COX20, SIM2, ATG13, GBA1LP, YY1AP1, NVL, CAMK1G, SAFB, MIR181A1HG, BROX, FAM177B, MIA3, AIDA, HHIPL2, TAF1A, NSL1, MIR802, ASH1L, HDGFL2, INTS7, MSTO1, C22orf46P, SNU13, TMPRSS11A, MIR664A,
SNORA36B, MIR215, MIR194-1, IARS2, LINC01354, IRF2BP2, RIPPLY3, PLXNA2, TTC13, MIR1182, FAM89A, ARV1, MIR1537, B3GALNT2, LINC02817, TRIM11, YTHDC1, MYH9, BLOC1S5-TXNDC5, FUT3, FUT5, RCAN1, ACOT11, LINC01426, RPS6KC1,
APOBEC3C, TRIM67, FSAF1, SPMIP3, PARP1, TEF, GGPS1, TBCE, ARID4B, AGT, ZC3H7B, CHADL, TOB2, PHF5A, DESI2, LYPLAL1, STAP1, MIR4671, EPHA5-AS1, CSDC2, PMM1, OR2T1, POLR3H, XRCC6, ACO2,
DESI1, HARBI1, AMBRA1, COP1, TP53BP2, CAPN2, OR2T33, OR2T12, OR2M2, OR2M4, OR2M3, MAP2K2, TMPRSS11GP, LPGAT1, FTLP10, TMPRSS11B, TMPRSS11BNL, BPNT1, LOC255654, SLC30A10, NID1, CD46, LYST, ERO1B, DUSP10,
HLX, LINC00184, GSTTP2, KCNJ6, GNG4, DISC2, DRC8, SYT14, LINC00582, TSNAX, L3MBTL2, CACTIN-AS1, TBXA2R, GIPC3, MIR637, DAPK3, LINC00210, COG2, RANGAP1, TGFB2-AS1, RRP15, OR2T6, EXO1, OR2M7, OR14C36,
LINC00538, PROX1, TMPRSS11D, CD48, APOBEC3D, MAP1LC3C, UGT2B28, LGALS8-AS1, HEATR1, TJP3, APBA3, MATK, MRPL54, RAX2, NMRK2, CACTIN, PIP5K1C, TFB2M, DOHH, CNST, EPRS1, MFSD12, TEKTIP1, HMG20B, LOC339529,
RCL1, SNORD43, SNORD83A, SNORD83B, SNORD139, EDARADD, ATF4, RPS19BP1, CACNA1C-IT3, CACNA1C-AS4, LOC400927, TLE6, DCP1B, DYRK1A, GNA15, S1PR4, NCLN, PLEKHA6, LINC00940, NOL12, GGA1, SH3BP1, SLC25A17, CDC42EP1, LGALS2,
LGALS1, LYPLAL1-AS1, CENPC, MIR4766, DNAJB7, ST13, XPNPEP3, CHML, OR2T4, PLEKHJ1, MIR1227, AMH, MIR4321, CNIH3, LOC100133286, PRAMEF1, LGALS8, MAP10, UCK2, CCDC134, ATCAY, CTSE, UBXN6, CARD10, LINC01139,
SMIM24, LOC100507424, RHNO1, CACNA1C-AS1, FCGR1A, TULP3, FZR1, NRIP2, LOC283440, ITFG2, FKBP4, MFNG, FH, TLE5, SPATA18, SGCB, MIR33A, LRRC66, OPN3, SEPTIN3, SEC14L2, CCDC157, KIAA1656, RNF215, CBX6,
MTFP1, DMC1, KDELR3, MN1, RPS7P5, CEP170, RUNX1-IT1, ZFR2, MIR1973, ZNF556, ZNF554, ZNF555, MIR659, MIR658, ZNF57, ZNF77, CR1L, ANKRD54, GALR3, SRRD, HPS4, TFIP11, ASPHD2, GADD45B, H1-0,
GCAT, LMNB2, TIMM13, SPPL2B, LSM7, APOBEC3G, APOBEC3F, KCTD3, SGTA, SLC39A3, DIRAS1, ZNF678, MTARC1, SMIM45, CELF5, IFT27, LL22NC01-81G9.3, CYTH4, THOP1, SHISA8, CBX7, SREBF2, TGFB2, CATSPERE, CIMIP4,
TST, MPST, CSF2RB, NCF4, PDXP, RBX1, OAZ1, JSRP1, PEAK3, LINGO3, CR1, ZBTB7A, SF3A2, SNORD37, EEF2, UGT2B11, MAP3K21, KCNK1, MIR4427, RAC2, RFPL1S, RFPL1, ENAH, DOT1L, SSTR3,
FOXRED2, IL2RB, FOXM1, CENPM, SF3A1, OSM, CASTOR1, MIR3653, SNORD125, AP1B1, MTR, TBC1D10A, LIF, TARBP1, LINC01061, GRAPL, DNAH14, SMARCA5, TLR5, GUSBP5, UQCR10, ASCC2, GREM2, KMO, WBP2NL,
LOC100506472, TAB1, MIEF1, RPL3, MGAT3, MTMR3, MORC2-AS1, MORC2, SLC35E4, SEC14L4, SDC4P, DDX17, SEC14L3, SEC14L6, TCN2, PES1, MIR3200, OBSCN, NPTXR, DNAL4, SUN2, FAM227A, MAFF, CBY1, TOMM22,
JOSD1, ENTHD1, TMEM184B, CSNK1E, EIF3L, SELENOM, INPP5J, MSI2, C22orf23, NBPF10, POLR2F, CRYBA4, CRYBB1, MIR548J, LINC00317, MICALL1, TMPRSS9, APOBEC3H, SRD5A3-AS1, SRD5A3, EIF3D, SNHG8, NDST3, SNORA24, MIR3649,
LRTM2, FBXL14, NTPCR, NIPSNAP1, TRAM1L1, LINC00308, PIAS4, SMIM43, ANXA5, PP12613, RRH, MIR1281, ZMAT5, MIR3199-1, MIR3199-2, NEFH, PITPNB, NOAZFP, IL15, USP46, SYT14P1, RHBDD3, TTC28-AS1, TUG1, MMAA,
C4orf51, LNX1-AS1, XBP1, CCDC117, HORMAD2, CABP7, AURKAP1, C1orf115, C22orf31, LINC01002, MARK1, RNU5F-1, SUSD4, SLC16A8, GYPA, LOC100130899, BAIAP2L2, CACNA1I, HHIP, HHIP-AS1, DUSP18, GAL3ST1, OSBP2, PITX2, ENPEP,
SMTN, PLA2G3, SDCCAG8, MIR4534, SOX10, PCDH18, TMEM165, ADGRE1, ZNRF3-AS1, PDCL2, RASL11B, IZUMO4, ADIPOR2, LINC00942, NOTCH2NLA, PVALB, LOC645513, KCTD17, METTL14, CEP170P1, SMYD2, THOC5, CCNA2, EXOSC9, C4orf33,
NMU, MIR3928, AP3D1, RNF185, LRIT3, C1QTNF6, ARLN, USP38, FABP2, MYOZ2, UGT8, MIR577, SIPA1L2, TMPRSS6, HSPA4L, PLK4, SLC25A31, INTU, ANKRD50, ELMOD2, UCP1, CLGN, GAS2L1, RASL10A, LOC550113,
UGT2A3, EMID1, MEI1, EWSR1, RPL21P44, DRG1, FAT4, MIR2054, PIK3IP1, TMEM63A, LIMK2, JADE1, TNFRSF13C, RAB3GAP2, PATZ1, PICK1, PKDREJ, GTSE1-DT, CDPF1, TRMU, GTSE1, HLCS, TTC38, GRAP2, PHETA2,
SMDT1, NAGA, GTPBP1, PDGFB, EIF2D, CYP2D6, CYP2D7, OGFRP1, ZNF705A, ADSL, TCF20, RAD52, HSCB, MIR4449, SNORA26, DANCR, GYPE, DUX4L4, ABCE1, CLOCK, FAM66C, ERVMER34-1, GOLT1B, EPHA5, LINC01618,
NUDT6, RNU6-35P, PRSS12, MOB3A, LINC01095, LSM6, MIR3941, PLEKHA1, ARMS2, ABHD18, MFSD8, NSMCE4A, PCDH10, ATE1, YWHAH-AS1, FGF2, YWHAH, OR2T35, MCHR1, ADAT3, SCAMP4, NANOS1, PRLHR, FAM204A, DOP1B,
FAM241A, TIFA, AP1AR, CNN2, DUX4L7, CACNG2, GALNTL6, SCOC-AS1, SCOC, TBC1D9, CEP135, TIAL1, BAG3, MIR1243, UPK3A, CHIC2, FIP1L1, LNX1-AS2, SPRY1, R3HDM4, INPP5F, MIR4682, MCMBP, PPARA, MIR4762,
MISP, IL21, CETN4P, BBS12, PALM, MAD2L1, ARSJ, MIR4745, DMBT1L1, WNT7B, MIR3123, LINC01091, AZU1, PTBP1, MIR3187, PLPPR3, IL2, SACK1F, POU4F2, CFD, ELANE, ETDB, FCGR3A, MED16, PRTN3,
GYPB, KCNJ4, C10orf88, NDUFA6, SPSB2, ATN1, C12orf57, IFFO1, GAPDH, MRPL51, SCARNA10, FAM24A, NCAPD2, VAMP1, CD27, TAPBPL, CD27-AS1, PTPN6, MIR200C, MIR141, RPL13P5, DSTNP2, PHB2, SCARNA12, EMG1,
MRTFA, ENO2, LINC00616, FAM24B, LOC399815, SLC7A11-AS1, CRACD, CHEK2, BBS7, SPP1, NUP50-DT, KIAA0930, MIR1249, SPX, RECQL, GALNT2, LDHB, TLE2, GRK3, PRR34-AS1, PRR34, LINC00899, LOC730668, MKNK2, CSNK1G2-AS1,
BTBD2, HERC5, HERC6, PYURF, PIGY, FAM86FP, GAMT, SPATA17, AP1B1P1, BTBD16, NEUROG2, RFPL2, RFPL3S, RFPL3, RTCB, OTUD4, ETNK1, C2CD5, AIMP1, SNORA19, TRIOBP, MIAT, PRDX3, ARHGAP45, ABCA7,
GRIN3B, TMEM259, NAP1L5, FAM13A-AS1, RPS15, RAB11FIP2, ELFN2, C19orf25, USP53, APC2, PCSK4, REEP6, ADAMTSL5, TXN2, WDR18, NFIC, TNIP3, DAZAP1, MBD3, MEX3D, MIR4764, MIR302D, MIR302A, MIR302B, MIR302C,
MIR367, TMPRSS11F, NOCT, LARP7, RIBC2, SMC1B, GSX2, KCNK2, MIRLET7A3, MIRLET7B, MIR4763, SEC23IP, FREM3, PRDM5, PDE5A, PRMT8, PARP11, ZP4, C10orf120, PDGFRA, GNA11, BLTP1, POLRMT, HCN2, RNF126,
FGF22, BSG, EFNA2, FAM174C, SYNGR1, CT55, SMIM10L2B, IKZF5, PSTK, LINC00320, HSPA7, FCGR2C, ING4, ACRBP, TPI1, NANOG, NANOGNB, CUZD1, NOP2, LPAR5, CHD4, SCARNA11, PLEKHG6, TNFRSF1A, SCNN1A,
C1RL-AS1, C1RL, RBP5, C1R, CD163, CLSTN3, LPCAT3, C1S, DPPA3, APOBEC1, GDF3, LRRC23, NDUFA6-DT, FOXJ2, C3AR1, CLEC4A, POU5F1P3, NECAP1, TPST2, KDM5A, PPAT, PKD2, FAM24B-CUZD1, PAICS, AASDH,
SLC7A11, ARL9, APOBEC3B, ANAPC10, LAG3, PTMS, PIANP, PYROXD1, MLF2, CMAS, MIR3619, RHOU, CSNK1G2, HSP90AB3P, SPINK2, NOA1, POLR2B, SMAD1, SEZ6L, NDUFS7, MUM1, SLC5A4, TACC2, LOC339666, DEPDC5,
ABHD17A, KLF16, GIMD1, TIMP3, EIF3A, SFXN4, MIR4681, DENND10, CACUL1, UGT2B7, SETD7, PLK5, MIR3909, TOM1, KCNH1, ISX, CENPF, UQCR11, EXOC1, ZGRF1, PPM1K, PGRMC2, PISD, POLR2E, PEX5,
ACSM4, LINC00290, LOC100130331, OR4F17, ATP5F1D, MIDN, WDR64, CD4, ADAD1, GZMM, CDC34, TPGS1, CIMAP1D, MADCAM1, IAPP, CLEC4C, BUB3, HMX2, SMIM10, RTL8B, RTL8A, RTL8C, CIRBP-AS1, TNR, FCGR3B,
ZNF384, GPRIN3, GNB3, GPR162, P3H3, RNU12, ATP5MGL, CYB5R3, TTC29, TIGD2, CCDC77, KCNJ8, IBSP, KDR, SLC6A13, A4GALT, ZNRF3, DMP1, REST, NUDT9, WDR11, LARP1B, SLC35F3, FBXO7, KISS1R,
HERC3, C22orf42, CHRM3, HSD17B11, GPX4, RAB33B, HMGXB4, RASD2, MCM5, LOC644145, FCGR2B, LNX1, APOL6, CD163L1, KREMEN1, CDCA3, USP5, LAMB3, PRSS57, LOC441025, ABRAXAS2, OAT, SNORA14B, GC, TOMM20,
SLCO1A2, C2CD4C, PABIR2, PABIR3, MOSPD1, CD9, CIRBP, GPR137B, GPR26, LTBR, CERK, ABCC9, MEPE, TEX36-AS1, NUP50, COPS7A, LOC100288123, MIR1909, REXO1, EGLN1, DSPP, D21S2088E, SPARCL1, PABPC4L, POLDIP3,
WDR11-DT, SYNPO2, KLHL8, HSD17B13, ALPK1, BAG1, SPINK4, EGF, MGARP, NDUFC1, LOC728040, CXCL1, KCNA5, NDNF, CXCL8, PF4, CXCL5, CXCL6, PPBP, NDST4, AFP, ALB, ARID3A, RNF150, SFI1,
SIRAL2, AMBN, AQP7, PRR14L, NFX1, ATXN10, CHMP5, HOPX, EP300, EEF1AKMT2, FAM53B, LINC01216, CRYBB2P1, NKX1-2, CBARP, UGT2B4, FSTL3, NKX6-1, RABL2B, HMX3, ACADSB, CXCL3, PPBPP2, CHST15, MIRLET7BHG,
ZRANB1, DNAJA1, KCNA1, TIGAR, MIR4296, SPMAP2L, FLJ37035, TEX36, MMP21, LOC283038, EDRF1, GYS2, ARFGAP3, WDFY3-AS2, CXCL9, CXCL10, CDKL2, PPEF2, SNCA-AS1, WNT5B, SDAD1, MMRN1, NAAA, RNU6-34P, RNU6-33P,
BPIFC, DCK, FDCSP, ODAM, MIR5705, ATP1A4, DKK2, CXCL11, NAA11, GK2, GAB1, COX18, PF4V1, HMOX1, CLEC6A, FBLN1, CCDC107, SIT1, RMRP, ARHGEF39, LINC00898, TESK1, MIR4667, CD72, CIMIP2B,
ELF2, SMU1, UTP3, JCHAIN, ENAM, MB, SLC2A3, APOL5, MUC7, CRACR2A, CREB3, TLN1, TPM2, CA9, MSMP, GBA2, NPR2, RGP1, SPAG8, FAM221B, HINT2, TEAD4, HRCT1, SPAAR, OR13J1,
TMEM8B, CD1C, OR2S2, CD1A, EPGN, AREG, PPP3CA-DT, EDNRA, PLPP2, CDS1, DNAJB14, H2AZ1, LOC256880, DAPP1, DDIT4L, LAMTOR3, CABS1, CFHR4, LOC646268, SULT1B1, DCAF12, PRMT9, CXCL2, LINC00499, GRAMD4,
FERRY3, RAD51AP1, KCNA6, GALNT8, ODAPH, NDUFA9, RCHY1, THAP6, FGF23, UROS, DYRK4, FGF6, MIR4484, BCCIP, SLC2A13, MELTF-AS1, MELTF, SCLT1, IGFBP7, SOWAHB, ART3, ATP8B5P, AQP3, CSN2, CSN1S1,
SLC5A1, ETV3, CYCSP52, ETV3L, FGFR2, HTN1, HTN3, CSN1S2BP, PRR27, STATH

Gene list: PK59
A immortal human cell line cell that has the characteristics: Human cell line derived from pancreatic cancer. TKG0492 (Deposited from Tohoku Univ.). (Cell Line Ontology, CLO_0050100)
